Organism: Drosophila melanogaster
Source: Alliance of Genome Resources curated wild-type expression

Genes expressed here (1):
- repo (reversed polarity): (embryonic stage 15, immunohistochemistry) PMID:7607085; (embryonic stage 14, immunohistochemistry) PMID:7607085; 6 more

Further genes annotated to more specific terms (3):
mir-124, Spc105R, gcm

Structure: embryonic glioblast
Glioblast of the embryo.
Identifier: FBbt:00001244
Parent terms: is a embryonic neuroblast; is a glioblast
Child terms with annotated genes: procephalic glioblast (3); embryonic midline glioblast (1)
